GO term: translation elongation factor activity
Species: Mus musculus
Database: Gene Ontology annotations
Description: Functions in chain elongation during polypeptide synthesis at the ribosome.
Identifier: GO:0003746
Parent terms: is a translation factor activity
Aspect: molecular function
Evidence codes: IBA biological aspect of ancestor; IDA direct assay; IEA electronic annotation; ISO sequence orthology; ISS sequence or structural similarity

Genes annotated directly (13):
- Eef1b2 (eukaryotic translation elongation factor 1 beta 2): enables, IEA; ISS PMID:11100270
- Eef1a1 (eukaryotic translation elongation factor 1 alpha 1): enables, IEA; ISS; IBA; ISO
- Eif5a2 (eukaryotic translation initiation factor 5A2): enables, IEA; IBA
- Eef1g (eukaryotic translation elongation factor 1 gamma): enables, IEA
- Eef1d (eukaryotic translation elongation factor 1 delta): enables, IEA
- Tufm (Tu translation elongation factor, mitochondrial): enables, IEA; ISS; IBA; ISO
- Eef1a2 (eukaryotic translation elongation factor 1 alpha 2): enables, IDA PMID:9588196; IEA; IBA
- Gtpbp1 (GTP binding protein 1): enables, IBA; IEA; ISO
- Eef2 (eukaryotic translation elongation factor 2): enables, ISS; IBA; IEA; ISO
- Tsfm (Ts translation elongation factor, mitochondrial): enables, IEA; IBA
- Eefsec (eukaryotic elongation factor, selenocysteine-tRNA-specific): enables, IDA PMID:22992746; IBA
- Gfm1 (G elongation factor, mitochondrial 1): enables, IEA; ISS; IBA; ISO
- Eif5a (eukaryotic translation initiation factor 5A): enables, IEA; IBA
